Compound: ETHER
Species: Homo sapiens
Database: DGIdb

Targets (6):
- CYP3A4 (cytochrome P450 family 3 subfamily A member 4): NCI
- GYPA (glycophorin A (MNS blood group)): NCI
- MAPK1 (mitogen-activated protein kinase 1): NCI
- NPPC (natriuretic peptide C): NCI
- NPY (neuropeptide Y): NCI
- TAC1 (tachykinin precursor 1): NCI
